microRNA set: Atp6v1g2
Species: Mus musculus
Database: miEAA, miRTarBase mature

microRNAs (1):
mmu-miR-30e-5p
